# UDP-N-acetylglucosamine transferase complex

Organism: Arabidopsis thaliana
Source: Gene Ontology annotations
Aspect: cellular component
Evidence codes: IBA biological aspect of ancestor

A multienzyme, heterooligomeric complex involved in dolichyl-linked oligosaccharide synthesis. In yeast the complex is composed of Alg7p, which catalyzes the first step (GlcNAc1-PP-Dol from dolichol-phosphate and UDP-GlcNAc), and Alg13p plus Alg14p, the catalytic and anchoring subunits respectively, which together catalyze the second step (GlcNAc2-PP-dolichol from GlcNAc1-PP-Dol and UDP-GlcNAc) of dolichyl-linked oligosaccharide synthesis.

Genes annotated directly (1):
- AT4G16710 (glycosyltransferase family protein 28): part of, IBA

Identifier: GO:0043541
Parent terms: is a transferase complex, transferring phosphorus-containing groups; is a membrane protein complex; is a endoplasmic reticulum protein-containing complex; part of endoplasmic reticulum membrane
